ATP5A1
Homo sapiens, miEAA, miRTarBase mature

microRNAs (84):
hsa-miR-100-5p hsa-miR-1228-3p hsa-miR-1229-3p hsa-miR-1233-5p hsa-miR-125b-2-3p hsa-miR-128-3p hsa-miR-1288-5p hsa-miR-1292-3p hsa-miR-1301-3p hsa-miR-134-3p hsa-miR-139-3p hsa-miR-149-5p hsa-miR-16-5p hsa-miR-1827 hsa-miR-18a-3p hsa-miR-1910-3p hsa-miR-194-3p hsa-miR-1972 hsa-miR-216a-3p hsa-miR-216a-5p hsa-miR-219b-3p hsa-miR-23a-3p hsa-miR-23b-3p hsa-miR-26a-5p hsa-miR-302f
hsa-miR-31-5p hsa-miR-3123 hsa-miR-340-3p hsa-miR-3613-3p hsa-miR-3681-3p hsa-miR-3689d hsa-miR-3714 hsa-miR-371a-5p hsa-miR-371b-5p hsa-miR-372-5p hsa-miR-373-5p hsa-miR-377-5p hsa-miR-383-3p hsa-miR-3974 hsa-miR-4269 hsa-miR-4318 hsa-miR-4457 hsa-miR-4514 hsa-miR-4536-5p hsa-miR-4537 hsa-miR-4640-5p hsa-miR-4645-5p hsa-miR-4648 hsa-miR-4649-3p hsa-miR-4654
hsa-miR-4673 hsa-miR-4692 hsa-miR-4726-5p hsa-miR-4755-3p hsa-miR-4769-5p hsa-miR-5091 hsa-miR-513b-5p hsa-miR-548c-3p hsa-miR-5582-5p hsa-miR-5583-3p hsa-miR-5693 hsa-miR-6086 hsa-miR-6134 hsa-miR-616-5p hsa-miR-624-3p hsa-miR-6499-3p hsa-miR-6508-3p hsa-miR-6511a-5p hsa-miR-6516-5p hsa-miR-6715b-5p hsa-miR-6778-5p hsa-miR-6781-5p hsa-miR-6827-3p hsa-miR-6840-3p hsa-miR-6851-5p
hsa-miR-6853-5p hsa-miR-6870-3p hsa-miR-6877-5p hsa-miR-6880-5p hsa-miR-6895-5p hsa-miR-7847-3p hsa-miR-7977 hsa-miR-877-3p hsa-miR-92a-3p
